Compound: DOXIFLURIDINE
Species: Homo sapiens
Database: DGIdb

Targets (4):
- IFNG (interferon gamma): NCI
- MAPK1 (mitogen-activated protein kinase 1): NCI
- TYMS (thymidylate synthetase): inhibitor; ChEMBL, NCI
- TYMP (thymidine phosphorylase): NCI
